G-quadruplex unwinding activity
Homo sapiens, Gene Ontology annotations

Unwinding G-quadruplex structures in nucleic acids. A G-quadruplex is a specialized structure formed in DNA/RNA when sequences rich in guanine (G) assemble into a unique four-stranded arrangement.

Identifier: GO:0160225
Synonyms: G-quadruplex resolving activity; G4 unwinding activity
Parent terms: is a catalytic activity, acting on a nucleic acid
Aspect: molecular function
Evidence codes: IDA direct assay; IEA electronic annotation

Genes annotated directly (6):
- DHX9 (DExH-box helicase 9): enables, IDA PMID:21561811
- DHX36 (DEAH-box helicase 36): enables, IDA PMID:16150737; IDA PMID:18842585; IEA
- PIF1 (PIF1 5'-to-3' DNA helicase): enables, IEA
- HLTF (helicase like transcription factor): enables, IDA PMID:39142279
- BRIP1 (BRCA1 interacting DNA helicase 1): enables, IDA PMID:18426915
- DDX11 (DEAD/H-box helicase 11): enables, IDA PMID:26503245

Complexes and other annotated entities (1):
- Replication fork protection complex: enables, IDA PMID:32705708
